Organism: Homo sapiens
Source: ChEA3 tissue library, muscle
Content: genes co-expressed with the factor in samples of this tissue

Co-expressed genes (300):
ZNF283, ZNF557, SANBR, ZNF674, AFG2A, ZNF430, ZNF141, SLC60A2, VTI1A, ZNF440, GPALPP1, CENPC, ZNF549, ZNF225, ZNF570, TYW5, CCDC66, SHPRH, ZNF264, TOR1AIP2, ZNF426, ICE2, KRABD5, KIN, CEP57L1,
ZNF543, AGO3, ZNF791, NOL9, ZNF555, ZBTB37, USP37, ZNF626, ZNF548, GABPB2, ZNF615, C9orf85, SGK3, TRMT10B, ZNF506, ZNF431, TRAPPC2, VPS13C, ZNF675, KANSL1L, HOOK3, ZNF527, ZNF490, SCAI, ZNF347,
ANGEL2, ZNF429, LRRC57, ZRANB3, CPLANE1, NAPG, THAP6, ZBTB25, TRNT1, RP11-9J18.1, ZFP14, ZNF568, APC, ZNF713, ZNF8, SLC25A16, ZNF595, XIAP, POLK, ZNF44, ZNF101, BAZ2B, ZNF891, GTPBP10, ZNF382,
GAPVD1, ZNF616, NPAT, ZNF708, ZNF383, ZNF483, PCDHGA8, CCDC62, ZNF546, MRPS17P1, NANOG, ZNF280D, CPSF2, LY9, ZNF70, ESCO1, CRLF3, TSEN2, MYCBPAP, NBEAL1, AC073333.1, TRIP11, AP3B2, CEP350, ZNF774,
BCLAF3, SPIB, LRRC74B, ZNF268, METTL8, HYKK, C2orf92, VPS13B, FNIP1, ZNF829, MORN3, ZNF583, GDAP2, ZNF714, ZNF100, USP8, ZNF665, VCPIP1, BIRC6, CARF, ZNF808, ZNF573, FAM106A, FBXL20, ZNF844,
ABCC9, CCDC144BP, PIK3C3, ZNF766, AKAP9, RP5-1063M23.3, ZBTB3, MGA, RP11-454F8.2, PPP5D1P, MIGA1, LRIG2, ZNF594, PIAS2, CEP295, ICA1L, ZNF667, RP11-111M22.2, TCF23, TSPAN10, TAF8, ZNF765, GK5, PEX13, PDE12,
ATP6V0A2, CATSPER2, UBR1, ZNF556, MLANA, ZNF780B, DPH6, IL12RB1, MLH3, MBD5, SLC38A6, CCL28, MCPH1, PAAF1, XRN1, ATM, USP34, CRX, ZNF605, TRPM7, ATAD2B, TMEM116, ZNF85, GTF2IP7, SEC14L6,
ZNF780A, BRWD1, CEP112, KIAA0825, SMG1P7, DLEU1, ZMYM6, MDM4, CFAP74, ZBTB8A, SLC35E3, ANKRD36, UGT1A1, ZNF621, LCN15, ERCC6L2, N4BP2L2, ZNF208, HOGA1, METTL2B, ZNF737, ZNF233, PEX26, PLPP2, RPS6KA5,
DNAI4, FADS6, CHD9, ZNF790, RP11-551L14.4, ZNF169, ALPK1, NLRP12, ANKRD12, GPATCH2L, ERBIN, CYP20A1, ZNF7, THADA, INPP5B, MAP3K13, HAMP, MEIOC, IZUMO1, CTCFL, RP11-586D19.1, TBCK, ABRAXAS1, DISP2, MYO9A,
ZNF624, PTPN7, MCM9, ZNF562, ANKRD36B, TAS2R4, SMAD2, ZNF528, RP11-526A4.1, NWD1, UEVLD, CEP97, ZNF510, AC016712.1, NRDE2, ZNF250, WDR7, MTO1, LRTOMT, ZNF493, CYP4F8, TCEANC, ZNF37A, ZNF17, DDX50P1,
PUS10, ZNF200, C2orf81, CTD-2026D20.3, ZBTB35, LINC02898, ZNF121, PHC3, SNX29P2, POLN, ZNF529, PCDHB11, ARL17B, INTS6, CAPS, ZNF441, ZNF81, CFAP221, SPN, LINS1, RP11-386I23.1, PDZD7, RP11-484L7.2, TRPM3, LPAL2,
TOGARAM1, ZNF470, HINFP, CTB-134H23.3, RP11-124L9.1, HYCC2, RBM28, CEP44, ZNF814, ARHGEF12, ZNF660, FAM227A, SPAG9, PUS7L, RSBN1L, RP5-1000K24.2, PXMP4, AC000367.1, RP11-15J10.8, RP11-176H8.1, GPR155, CATSPERB, MTPAP, P2RX5-TAX1BP3, LA16C-431H6.6

Transcription factor: ZNF234 (zinc finger protein 234)
